Organism: Homo sapiens
Source: Enrichr library Rummagene transcription factors
Set type: gene sets mined from supplementary tables of open-access papers
Resource: https://rummagene.com/

Genes (11):
- EMD (emerin)
- ADCY4 (adenylate cyclase 4)
- GNAO1 (G protein subunit alpha o1)
- GRIN1 (glutamate ionotropic receptor NMDA type subunit 1)
- GALNTL6 (polypeptide N-acetylgalactosaminyltransferase like 6)
- ADCY8 (adenylate cyclase 8)
- PLA2G4E (phospholipase A2 group IVE)
- CHRNA1 (cholinergic receptor nicotinic alpha 1 subunit)
- CFL2 (cofilin 2)
- ADCY6 (adenylate cyclase 6)
- COL4A4 (collagen type IV alpha 4 chain)

Gene set: PMC3102637-1471-2105-12-99-S2.XLSX-11 Sigpathways In AA P 0 001-Unnamed 17 TEAD1
Study: PMC3102637
